# inositol-1,5-bisdiphosphate-2,3,4,6-tetrakisphosphate 1-diphosphatase activity

Organism: Aspergillus nidulans FGSC A4
Source: Gene Ontology annotations
Aspect: molecular function
Evidence codes: IEA electronic annotation

Catalysis of the reaction: 1,5-bisdiphospho-1D-myo-inositol 2,3,4,6-tetrakisphosphate + H2O = 5-diphospho-1D-myo-inositol 1,2,3,4,6-pentakisphosphate + phosphate + H+.

Genes annotated directly (2):
- ANIA_06251 (polyphosphatase DDP1): enables, IEA
- ANIA_05797 (inositol polyphosphate kinase VIP1): enables, IEA

Identifier: GO:0052846
Synonyms: inositol 1,5-bisdiphosphate 2,3,4,6-tetrakisphosphate 1-diphosphatase activity; inositol 1,5-bispyrophosphate 2,3,4,6-tetrakisphosphate 1-pyrophosphatase activity
Parent terms: is a inositol bisdiphosphate tetrakisphosphate diphosphatase activity
